Organism: Mus musculus
Source: miEAA, miRTarBase mature

microRNAs (18):
mmu-miR-144-3p, mmu-miR-297b-3p, mmu-miR-30e-5p, mmu-miR-320-3p, mmu-miR-329-3p, mmu-miR-362-3p, mmu-miR-425-5p, mmu-miR-466a-3p, mmu-miR-466d-3p, mmu-miR-466e-3p, mmu-miR-466f-3p, mmu-miR-466i-3p, mmu-miR-466m-3p, mmu-miR-466n-3p, mmu-miR-466o-3p, mmu-miR-467g, mmu-miR-669m-3p, mmu-miR-9-5p

microRNA set: Unc5c
